Organism: Homo sapiens
Source: DISEASES (Jensen lab), knowledge channel; confidence from 1 to 5

Genes annotated directly (6):
- APOE (apolipoprotein E): confidence 4, AmyCo; UniProtKB-KW | confidence 5, MedlinePlus
- APP (amyloid beta precursor protein): confidence 4, AmyCo; UniProtKB-KW | confidence 5, MedlinePlus
- CTSD (cathepsin D): confidence 4, AmyCo; UniProtKB-KW
- MAPT (microtubule associated protein tau): confidence 4, AmyCo; UniProtKB-KW
- PSEN1 (presenilin 1): confidence 5, MedlinePlus | confidence 4, UniProtKB-KW
- PSEN2 (presenilin 2): confidence 5, MedlinePlus | confidence 4, UniProtKB-KW

Genes annotated directly: confidence 4, UniProtKB-KW (14):
ABCA7 ADAM10 DBN1 GSK3A GSK3B MT-ND1 MT-ND2 PPP5C RALGPS2 SNCA SORL1 TM2D3 TREM2 UNC5C

Genes annotated directly: confidence 4, AmyCo (8):
- A2M (alpha-2-macroglobulin)
- APCS (amyloid P component, serum)
- CLU (clusterin)
- CST3 (cystatin C)
- CTSB (cathepsin B)
- HSPG2 (heparan sulfate proteoglycan 2)
- IL6 (interleukin 6)
- SERPINA3 (serpin family A member 3)

Term: ICD10:F00
